Set: Hsp90 protein binding (GO:0051879)
Species: Caenorhabditis elegans
Database: WormEnrichr library GO Molecular Function AutoRIF
Set type: genes linked to the term through PubMed papers that mention both

Genes (25):
aha-1 ahr-1 C56E6.2 D1054.3 daf-16 dnj-24 ebax-1 fkb-6 ftt-2 hsf-1 hsp-12.2 hsp-70 hsp-90 lig-4 mrpl-36 pkc-3 pph-5 rpap-3 sti-1 tomm-70 ttc-1 ttc-36 unc-45 wts-1 yap-1
